Set: Plaque, Amyloid
Species: Homo sapiens
Database: Harmonizome dataset DisGeNET Gene-Disease Associations
Link: https://www.disgenet.org/browser/0/1/0/C2936349
Set type: disease
Association: gene-disease associations curated from genetic association studies
Measurement: genetic association by data aggregation from genome-wide association and other genetic association studies

Genes (118):
- HTT (huntingtin)
- SPACA3 (sperm acrosome associated 3)
- CDSN (corneodesmosin)
- PTPRC (protein tyrosine phosphatase receptor type C)
- SNAP25 (synaptosome associated protein 25)
- PIK3CA (phosphatidylinositol-4,5-bisphosphate 3-kinase catalytic subunit alpha)
- SH2B1 (SH2B adaptor protein 1)
- BRCA2 (BRCA2 DNA repair associated)
- AIF1 (allograft inflammatory factor 1)
- APP (amyloid beta precursor protein)
- SLC30A3 (solute carrier family 30 member 3)
- CTSK (cathepsin K)
- CAPN2 (calpain 2)
- TMPRSS6 (transmembrane serine protease 6)
- ENO2 (enolase 2)
- CYP27A1 (cytochrome P450 family 27 subfamily A member 1)
- TSHZ1 (teashirt zinc finger homeobox 1)
- CST3 (cystatin C)
- AGT (angiotensinogen)
- PRNP (prion protein (Kanno blood group))
- ITM2B (integral membrane protein 2B)
- MTNR1B (melatonin receptor 1B)
- NLRP3 (NLR family pyrin domain containing 3)
- CEBPZ (CCAAT enhancer binding protein zeta)
- FANCD2 (FA complementation group D2)
- IGF2 (insulin like growth factor 2)
- TGFBI (transforming growth factor beta induced)
- BDNF (brain derived neurotrophic factor)
- ALOX5 (arachidonate 5-lipoxygenase)
- APOC2 (apolipoprotein C2)
- SH2D1A (SH2 domain containing 1A)
- PSEN1 (presenilin 1)
- GRIN1 (glutamate ionotropic receptor NMDA type subunit 1)
- MT2A (metallothionein 2A)
- APCS (amyloid P component, serum)
- PIK3R3 (phosphoinositide-3-kinase regulatory subunit 3)
- FOLH1 (folate hydrolase 1)
- OGA (O-GlcNAcase)
- ACTB (actin beta)
- PIK3CB (phosphatidylinositol-4,5-bisphosphate 3-kinase catalytic subunit beta)
- C1R (complement C1r)
- RENBP (renin binding protein)
- GSN (gelsolin)
- SYP (synaptophysin)
- PIK3CG (phosphatidylinositol-4,5-bisphosphate 3-kinase catalytic subunit gamma)
- LECT2 (leukocyte cell derived chemotaxin 2)
- ITGAX (integrin subunit alpha X)
- TLR4 (toll like receptor 4)
- AGER (advanced glycosylation end-product specific receptor)
- S100B (S100 calcium binding protein B)
- ADAM10 (ADAM metallopeptidase domain 10)
- GRN (granulin precursor)
- GGTLC1 (gamma-glutamyltransferase light chain 1)
- SFRP1 (secreted frizzled related protein 1)
- MAP2 (microtubule associated protein 2)
- HSPB3 (heat shock protein family B (small) member 3)
- DCN (decorin)
- ABCA1 (ATP binding cassette subfamily A member 1)
- FSIP1 (fibrous sheath interacting protein 1)
- GLP1R (glucagon like peptide 1 receptor)
- CTSB (cathepsin B)
- SLC33A1 (solute carrier family 33 member 1)
- SUCLA2 (succinate-CoA ligase ADP-forming subunit beta)
- ABCA7 (ATP binding cassette subfamily A member 7)
- CYP46A1 (cytochrome P450 family 46 subfamily A member 1)
- AGTR1 (angiotensin II receptor type 1)
- TTR (transthyretin)
- IAPP (islet amyloid polypeptide)
- COL25A1 (collagen type XXV alpha 1 chain)
- SERPINC1 (serpin family C member 1)
- CTSD (cathepsin D)
- HOOK1 (hook microtubule tethering protein 1)
- MT3 (metallothionein 3)
- MOK (MOK protein kinase)
- NEU1 (neuraminidase 1)
- GNAI1 (G protein subunit alpha i1)
- HOOK2 (hook microtubule tethering protein 2)
- SERPINA3 (serpin family A member 3)
- ANO5 (anoctamin 5)
- CASP3 (caspase 3)
- BCL2 (BCL2 apoptosis regulator)
- CHRNA4 (cholinergic receptor nicotinic alpha 4 subunit)
- BACE1 (beta-secretase 1)
- TMEM176B (transmembrane protein 176B)
- GSAP (gamma-secretase activating protein)
- MPO (myeloperoxidase)
- CHRM3 (cholinergic receptor muscarinic 3)
- TLR3 (toll like receptor 3)
- CEBPD (CCAAT enhancer binding protein delta)
- MME (membrane metalloendopeptidase)
- LOC102724197 (inactive glutathione hydrolase 2)
- PLG (plasminogen)
- ATM (ATM serine/threonine kinase)
- APOE (apolipoprotein E)
- CR1 (complement C3b/C4b receptor 1 (Knops blood group))
- GFAP (glial fibrillary acidic protein)
- TREM2 (triggering receptor expressed on myeloid cells 2)
- ACHE (acetylcholinesterase (Yt blood group))
- MAPT (microtubule associated protein tau)
- SAA1 (serum amyloid A1)
- LYZ (lysozyme)
- SNCA (synuclein alpha)
- DYSF (dysferlin)
- HSD17B10 (hydroxysteroid 17-beta dehydrogenase 10)
- B2M (beta-2-microglobulin)
- CD68 (CD68 molecule)
- FAP (fibroblast activation protein alpha)
- HSPB1 (heat shock protein family B (small) member 1)
- RAPGEF5 (Rap guanine nucleotide exchange factor 5)
- APOA1 (apolipoprotein A1)
- MAOB (monoamine oxidase B)
- CTSZ (cathepsin Z)
- HOOK3 (hook microtubule tethering protein 3)
- HSPB2 (heat shock protein family B (small) member 2)
- TSPO (translocator protein)
- PAEP (progestagen associated endometrial protein)
- PIK3CD (phosphatidylinositol-4,5-bisphosphate 3-kinase catalytic subunit delta)
- LRP8 (LDL receptor related protein 8)
